# Aicardi-Goutieres syndrome

Organism: Homo sapiens
Source: Enrichr library Rare Diseases GeneRIF Gene Lists
Set type: genes associated with a disease
Resource: https://www.ncbi.nlm.nih.gov/gene/about-generif

Genes (28):
- ADA2 (adenosine deaminase 2)
- ADAR (adenosine deaminase RNA specific)
- ADARB1 (adenosine deaminase RNA specific B1)
- AHI1 (Abelson helper integration site 1)
- CCL5 (C-C motif chemokine ligand 5)
- CGAS (cyclic GMP-AMP synthase)
- COL4A1 (collagen type IV alpha 1 chain)
- CUL4A (cullin 4A)
- CXCL10 (C-X-C motif chemokine ligand 10)
- EEF1A1 (eukaryotic translation elongation factor 1 alpha 1)
- EXO1 (exonuclease 1)
- IFI16 (interferon gamma inducible protein 16)
- IFIH1 (interferon induced with helicase C domain 1)
- IL6 (interleukin 6)
- ISG15 (ISG15 ubiquitin like modifier)
- OCLN (occludin)
- PCDH12 (protocadherin 12)
- RBX1 (ring-box 1)
- RIGI (RNA sensor RIG-I)
- RNASEH2A (ribonuclease H2 subunit A)
- RNASEH2B (ribonuclease H2 subunit B)
- RNASEH2C (ribonuclease H2 subunit C)
- RNASEL (ribonuclease L)
- SAMHD1 (SAM and HD domain containing deoxynucleoside triphosphate triphosphohydrolase 1)
- STING1 (stimulator of interferon response cGAMP interactor 1)
- TREX1 (three prime repair exonuclease 1)
- USP18 (ubiquitin specific peptidase 18)
- WRN (WRN RecQ like helicase)
